GO term: autolysosome lumen
Species: Macaca mulatta
Database: Gene Ontology annotations
Description: The volume that is enclosed within the autolysosome single-membrane.
Identifier: GO:0120282
Parent terms: is a vacuolar lumen; part of autolysosome
Aspect: cellular component
Evidence codes: IEA electronic annotation

Genes annotated directly (1):
- GAA (alpha glucosidase): is active in, IEA
